Gene set: Gorham's disease
Species: Homo sapiens
Database: Enrichr library Rare Diseases AutoRIF ARCHS4 Predictions
Set type: genes associated with a disease
Resource: https://amp.pharm.mssm.edu/geneshot/

Genes (200):
SLC16A3, FAM20C, CMKLR1, RAPGEF1, CYBB, GBP2, CCR1, CTSA, CCR5, NFKB2, SERPINB8, RNF19B, CTSS, TYMP, ANXA11, HLA-A, UNC93B1, OGFR, TBC1D2B, ISY1-RAB43, FCER1G, CTDSP1, LILRB4, TNS3, ADORA2A,
PPP1R18, ENG, MSC, IFI30, DRAM1, STAB1, GNAI2, NFKBIE, MSN, SIGLEC9, NINJ1, MYO9B, SBNO2, CTSL, C5AR1, PLAUR, MAP2K3, OSCAR, TLN1, LRP10, WDR81, FOSL2, SH3BP1, PIK3AP1, GM2A,
CTSD, NFKB1, GNS, MYH9, TOM1, RIPK1, STAT6, CHST15, PLEKHO2, NADK, MMP19, MOB3C, STXBP2, CHMP4B, GRN, CREG1, GRINA, NPL, AMPD3, TYROBP, MVP, CHPF2, WDR1, GPR84, RELB,
IL4R, IRF5, LILRB2, RHOG, CAPG, TCIRG1, BCL3, STX11, VASP, IFNGR2, MAN2B1, TNFRSF14, MMP14, IL13RA1, HMOX1, SIRPA, ZYX, TNFRSF1B, VSIG4, NUCB1, EMILIN2, FTL, C1QC, ELF4, FURIN,
LITAF, IL10RA, IGF2R, SPHK1, CEBPB, EFHD2, EHBP1L1, EHD1, ITGAX, ARAP1, ARHGEF2, TLR2, SNX9, PILRA, TLR8, TNIP1, NCF2, LAPTM5, PRKCD, TFE3, SPI1, LILRB3, C3AR1, GAA, TAP1,
LAMP1, SUSD6, TNFAIP2, CTSB, PNPLA6, ZDHHC5, SQOR, CD68, CD4, HK3, AP5B1, ABCD1, APOBR, TNFRSF1A, CHST11, HCLS1, SIGLEC1, STK40, CD14, CSF1R, PICALM, ICAM1, HEXB, TRIM25, TPP1,
SLC15A3, LGALS9, PLXND1, TICAM1, SDF4, LYN, HCK, TMEM127, PLEKHM2, PSAP, TGFB1, TGOLN2, ARHGAP31, PFKFB3, METRNL, CAPZB, IER3, NAGLU, TSPAN4, CD163, PIK3R5, ELL, C1QA, CTSH, TMBIM1,
GAK, SPSB1, PPM1M, ZC3H12A, ARPC1B, RAB35, PLEKHO1, THEMIS2, RAB5C, MAPKAPK2, MMP9, SLC43A2, NPC2, CYBA, FERMT3, LHFPL2, CYTH4, RAB7B, RIN3, ACSL1, MGAT1, CTSZ, LACTB, FCGRT, RPS6KA1
